# GO0030136 clathrin coated vesicle

Organism: Rattus norvegicus
Source: miEAA, miRWalk GO mature

microRNAs (2):
- rno-miR-133a-3p
- rno-miR-133b-3p
